# Hypodontia

Organism: Homo sapiens
Source: Harmonizome dataset DisGeNET Gene-Disease Associations
Set type: disease
Association: gene-disease associations curated from genetic association studies
Measurement: genetic association by data aggregation from genome-wide association and other genetic association studies

Genes (215):
AARS1, ACOX1, ACTL6B, ADAMTS2, AKT1, ANKRD11, AP3B2, APC, ARHGAP15, ARV1, ATP6V1A, ATP6V1B2, AXIN2, BAZ1B, BBS1, BCL11B, BCOR, BMP2, BMP4, CACNA1A, CACNA1B, CACNA1S, CALML3, CCBE1, CCDC28B,
CDH1, CEP152, CFAP418, CHDH, CHSY1, CLDN1, CLIP2, CLTC, CNKSR2, COL17A1, COL1A2, COTL1, CPLX1, CSRP3, CTBP1, CTC1, CTSK, CYFIP2, DDX59, DHDDS, DKC1, DKK1, DLX5, DNM1, DSP,
DVL1, DVL3, DYNC2LI1, EBF3, EDA, EDAR, EDARADD, EEF1A2, EGF, EGFR, ELN, EPHB2, EVC, EVC2, FAM20A, FGD1, FGF10, FGF12, FGF3, FGFR1, FGFR2, FGFR3, FGFRL1, FLNA, FLNB,
FOXC1, FOXP1, FZD2, GABRB2, GABRG2, GDF5, GJB6, GLI1, GLI3, GREM2, GRHL2, GRHL3, GRIN2D, GTF2I, GTF2IRD1, HAND2, HCN1, HMGA2, HNRNPK, HSPA9, HUWE1, IFT122, IFT43, IFT52, IKBKG,
IRF6, IRX5, ITGB4, KCNA2, KCNB1, KCNH1, KCNJ2, KDF1, KDM6A, KIF1C, KMT2D, KREMEN1, KRT17, LAMA3, LAMB3, LAMC2, LEMD3, LETM1, LIMK1, LMNA, LRP4, LRP5, LRP6, LTBP3, MAPK1,
MAPK14, MBTPS2, MLXIPL, MSX1, MSX2, NECAP1, NECTIN1, NELFA, NFKBIA, NHLH1, NHP2, NKX2-1, NOL11, NOP10, NSD1, NSD2, NTRK2, NUS1, NXN, OFD1, PARN, PARS2, PAX9, PERP, PIGL,
PIK3C2A, PIK3R1, PITX2, PLD2, POLR1C, POLR3A, POLR3B, POLR3GL, PORCN, PPP1R15B, PPP2R3C, PPP3CA, PRKAR1A, PTH1R, PUS7, RAP1A, RAP1B, RBM28, RFC2, ROR2, RPS6KA3, RTEL1, RUNX2, SATB2, SCN3A,
SCN8A, SH3BP2, SLC13A5, SLC1A2, SLC25A24, SLC39A13, SMOC2, STXBP1, SUMO1, SYNGAP1, SYNJ1, SZT2, TBL2, TBX22, TBX3, TERT, TGFA, TGFB1, TGFB3, TINF2, TP63, TRAF6, TRAK1, TRIM37, TRIO,
TRPV3, TSPEAR, UBA5, UBR1, USB1, WDR19, WDR35, WNT10A, WNT10B, WNT5A, WRAP53, WWOX, XYLT1, YWHAG, ZMPSTE24

Link: https://www.disgenet.org/browser/0/1/0/C0020608
